Organism: Homo sapiens
Source: ChEA3 tissue library, upper GI
Content: genes co-expressed with the factor in samples of this tissue

Co-expressed genes (300):
YBX2, RP11-274B21.4, GATA3, MTSS2, UBTD1, CCDC71, CAPN1, MYBBP1A, BNC1, ARHGAP23, PRRC2B, AARS1, SPINDOC, MDFI, LAMA5, IRAK1, CS, ALG1L6P, PADI3, CDH3, HSPA9, NONO, RP11-262H14.5, OAT, SACK1H,
WNT3A, APEH, GANAB, FAM53A, ANKRD52, TSSK6, PPDPF, EIF3B, ACLY, RUSF1, ATXN2L, COL17A1, SUMF2, CDC25B, SCD, ATP1A1, PPP1R26, NDOR1, IRX2-DT, POLR2A, SSTR5, RPS2P5, POM121, NHSL3, RCC2,
EIF4G1, EGFR, RXRA, MYOF, AHCY, SOX15, PKDREJ, XPOT, GRHL2, ESPL1, FASN, MT-CO1, UPF1, PAX7, FERMT1, SHMT2, KCNJ5-AS1, AC090945.1, MMP14, BCL9L, HSFX1, TVP23C-CDRT4, G6PD, TOP1MT, RAI1,
GEMIN8P4, LMNA, VAX2, EMX1, EIF4H, PRRC2A, GOT2, MINK1, RP11-598P20.3, TEX19, ATF4, U2AF2, DUSP5P1, UBQLN1, WNT7B, GJA3, TPD52L2, UNC13D, NACC1, NUP210, CHTF8, HOXD11, GCN1, ZNF572, ITGB4,
ATP5F1B, TIGD3, HMGA1, TSSK5P, BTBD2, PKM, EEF2, ATP2A2, RP5-961K14.1, LMNB1, RP11-146E13.5, HMX1, ULBP3, NEK2P4, KHSRP, SLC9A3P2, SLC1A5, RP11-5P18.10, PACSIN3, RP11-989E6.13, RPL9P29, EIF5A, SMG5, KRT74, RPS6KA4,
PRPS1P2, SEC16A, CCDC187, VDR, YWHAG, ADGRG1, ANAPC2, RHOD, ANXA2P1, GTF2IP4, ITGA6, APH1A, PDLIM1, YBX1, ANXA8, ALX4, ALDOA, CCT3, CARM1, PCNPP1, UGT1A3, RPL8, RALB, RNF220, NKX2-8,
AGRN, SLC7A1, SLC25A5P5, KRT5, MROH6, ZC3H7B, ARF3, XRCC6P2, GTF2IP5, KLRG2, ZNF768, HOXD12, RPL7A, RP11-603B24.2, ARTN, RPS15AP1, AC011290.5, P4HB, HNRNPA3P10, WNT10A, EEF1A1P16, AL021546.6, NUP188, SLC25A5P1, PDIA3,
PSKH1, RPN2, C1QL4, FAM201B, RPL4, TFDP1, UTP4, LGALS3BP, KLK6, SF3B3, HDGF, LHX3, SLC7A8, HNRNPA1P59, HCFC1, ABHD17AP4, ADAR, CCT7, HNRNPA1P26, BICD2, TLX1, PFN1, GPC1, BTBD16, PPAN-P2RY11,
VSTM5, PSME2P2, RANGAP1, SENP3, IQCJ-SCHIP1, DIAPH1, ACTR2, DLST, RP11-434D2.11, EIF3C, NSUN2, GORASP1, TP53TG5, SERPINB5, CCT5, HNRNPA3P12, SLC7A5, ISY1-RAB43, RP11-500M8.7, TRPC4AP, VAV2, ZNFX1, TRRAP, UBQLN4P1, MFN2,
SSU72L5, KRT9, YBX1P2, PSPHP1, CNOT1, INHA, OR7C2, KLK14, TP63, RP3-323B6.1, KRT8P14, TTLL12, KDELR2, ST6GALNAC2, ESPNL, B4GALT5, POTEE, RP11-216L13.17, PLS3, RP11-577H5.5, POTEF, ENTPD7, MSN, YWHAZP4, MTX1LP,
WIZ, RPS2, FOXM1, GARS1, C1QBPP2, PCDHB8, SSU72L2, MAPK6, YWHAZP2, ANKRD63, HOXD13, MICALL1, AJUBA, OAS3, AC018641.7, TKT, CRYBB2, EIF4G2, ASS1, ENTPD6, LAD1, FAM120A, HOXC13, TPM3, SRCAP,
TBC1D2, AC005336.4, NECAB2, RP4-641G12.4, SAPCD2, ALDH18A1, CHD8, BNIP3P11, JUP, B4GALT2, SURF4, PITRM1, RNF40, ILRUN, NECTIN1, NUDT4B, NUDT4P2, TMEM250, HTR6, H2BW1, SRP9P1, TBL1Y, TPI1P2, SLC39A1, RP11-529F4.1

Transcription factor: ZNF512B (zinc finger protein 512B)
